sodium:bicarbonate symporter activity
Homo sapiens, Gene Ontology annotations

Enables the transfer of a solute or solutes from one side of a membrane to the other according to the reaction: Na+(out) + HCO3-(out) = Na+(in) + HCO3-(in).

Identifier: GO:0008510
Synonyms: sodium:hydrogencarbonate symporter activity
Parent terms: is a solute:sodium symporter activity; is a monoatomic cation:bicarbonate symporter activity
Aspect: molecular function
Evidence codes: EXP inferred from experiment; IBA biological aspect of ancestor; IDA direct assay; IEA electronic annotation; IMP mutant phenotype; ISS sequence or structural similarity; NAS non-traceable author statement; TAS traceable author statement

Genes annotated directly (6):
- SLC4A4 (solute carrier family 4 member 4): enables, IDA PMID:10069984; IDA PMID:11744745; IDA PMID:12411514; IDA PMID:12730338; 17 more
- SLC4A9 (solute carrier family 4 member 9): enables, TAS; ISS; IBA; IEA
- SLC4A10 (solute carrier family 4 member 10): enables, IDA PMID:18319254; ISS; IBA; IEA
- SLC4A7 (solute carrier family 4 member 7): enables, IDA PMID:10347222; NAS PMID:10347222; EXP PMID:12403779; IMP PMID:14578046; 6 more
- SLC4A5 (solute carrier family 4 member 5): enables, NAS PMID:10978526; IDA PMID:11788353; IDA PMID:11997242; IDA PMID:12388414; 3 more
- SLC4A8 (solute carrier family 4 member 8): enables, IDA PMID:11133997; IBA; IEA
